# LAS38096

Organism: Homo sapiens
Source: Probes & Drugs

Targets (11):
- CLK4 (CDC like kinase 4): biochemical pActivity 5.5
- MAP4K4 (mitogen-activated protein kinase kinase kinase kinase 4): biochemical pActivity 5.2
- ADORA2A (adenosine A2a receptor): antagonist; biochemical pActivity 6.0
- FLT3 (fms related receptor tyrosine kinase 3): biochemical pActivity 5.9
- MAP4K5 (mitogen-activated protein kinase kinase kinase kinase 5): biochemical pActivity 5.4
- ADORA1 (adenosine A1 receptor): antagonist; biochemical pActivity 5.55; cellular pActivity 5.55
- AURKB (aurora kinase B): biochemical pActivity 5.6
- ADORA2B (adenosine A2b receptor): biochemical pActivity 6.47
- ADORA3 (adenosine A3 receptor): antagonist; biochemical pActivity 5.98; cellular pActivity 5.98
- CSNK1D (casein kinase 1 delta): biochemical pActivity 5.7
- MAP3K20 (mitogen-activated protein kinase kinase kinase 20): biochemical pActivity 5.3
